Tsc22d3
Mus musculus, miEAA, NPInter mature

microRNAs (3):
mmu-miR-320-3p mmu-miR-6240 mmu-miR-191-5p
